Organism: Mus musculus
Source: Alliance of Genome Resources disease annotations
Evidence codes: IEA electronic annotation

Associated genes (1):
- Diaph2 (diaphanous related formin 2): implicated via orthology, IEA based on DIAPH2 (Hsa)

Disease: primary ovarian insufficiency 2A
A primary ovarian insufficiency that has material basis in mutation in the DIAPH2 gene on chromosome Xq22.
Identifier: DOID:0080858
Synonyms: DIAPH2-RELATED CONDITION; POF2A; premature ovarian failure 2A
Parent terms: is a X-linked dominant disease; is a primary ovarian insufficiency
